# Gardner syndrome

Organism: Homo sapiens
Source: Enrichr library Rare Diseases AutoRIF Gene Lists
Set type: genes associated with a disease
Resource: https://amp.pharm.mssm.edu/geneshot/

Genes (313):
ABCA1, ABR, ACADVL, ACE, ACR, AFP, AIRE, ALK, ANG, APC, APLN, APLNR, APP, ATP4A, ATR, ATRX, BCR, BIK, BLM, BMP4, BRAF, C2, C3, C4B, C5,
C7, CACNA1A, CACNA1C, CAD, CASP7, CAST, CBS, CCL2, CCL21, CCL3, CCL4, CCL5, CCR5, CD19, CD2, CD34, CD4, CD68, CD7, CD81, CD99, CDH1, CDKN2A, CEACAM5, CEP290,
CFP, CHAT, CHEK1, CHRDL1, CIC, CIT, CLCA2, CLRN1, CLSPN, COL17A1, COL18A1, COL4A3, COLEC11, CPE, CPM, CPZ, CR1, CRB1, CRP, CSF3R, CTBP1, CTCF, CTLA4, CTNNB1, CTNS,
CXCL13, CXCR4, CYP19A1, CYP2C19, CYP3A4, CYP3A5, DAO, DCC, DHFR, DICER1, DNAI1, DRD3, DROSHA, EFS, EHF, ELP1, EP300, EXT1, EZH2, FABP4, FAP, FAS, FGF19, FGF21, FGF3,
FGFR2, FGFR3, FGFR4, FH, FMR1, FOS, FOSL1, FOXE1, GAL, GALE, GALNT12, GAN, GJA1, GJB2, GJB3, GJB6, GNAS, GOSR2, GRB10, GSK3B, HABP2, HDAC6, HLA-DPB1, HLA-DRB1, HP,
HRAS, HUWE1, ICAM1, IDH1, IDS, IFNAR1, IGF2, IGF2R, IGFBP3, IGSF1, IL1RAPL1, IL1RAPL2, IL1RN, IL2, IL21, IL6, INS, IRF3, IRF7, ITCH, ITGB4, ITGB6, KCNA4, KCND2, KCND3,
KCNH1, KCNJ8, KCNQ1, KIF3A, KIN, KIT, KIZ, KY, L1CAM, LAMB2, LEP, LMNA, LPO, LRBA, M6PR, MAF, MAGEL2, MAL, MAML2, MAPRE1, MARS1, MASP1, MC3R, MC4R, MCC,
MCM7, MEN1, MGMT, MKRN3, MLH1, MMUT, MOK, MR1, MSC, MSH2, MSH6, MTHFR, MTOR, MUTYH, MYB, MYC, MYD88, MYO7A, NAA10, NAA15, NAT2, NAV1, NF1, NF2, NKX2-1,
NLRP3, NODAL, NSD1, NSF, NUCLEOLIN, OCA2, OFD1, OLAH, PALM, PCDH15, PDC, PEG3, PIP, PKD2, PKHD1, PLN, PMS2, PNPLA3, PNPLA5, POMC, PPOX, PRKACA, PRKN, PRL, PRPS1,
PRRT2, PRSS2, PSD, PTCH1, PTEN, PTGS2, PTPN22, PTS, RAF1, RAN, RB1, RECQL4, REN, RET, RHO, RIDA, ROS1, RP2, RPE, RPGR, RPTOR, RYR1, RYR2, RYR3, SARS1,
SCD, SCN1A, SCN1B, SCN5A, SEC23B, SELL, SHH, SIRT1, SLC26A4, SLC26A5, SLC6A4, SMAD4, SMO, SNAI2, SNRPF, SNRPN, SNURF, SOX10, SPTBN2, SRC, SRF, SRGAP1, SRI, SRL, STAT3,
STAT5A, STH, STK11, TAT, TBC1D24, TBX3, TG, TGFB1, THOC2, TLE5, TNF, TP53, TPH2, TPO, TRH, TRIO, TRPM8, TST, TTF1, TTPA, TWIST1, UBC, UBD, UCN, UPF3B,
USH2A, VDR, VEZF1, VIM, VIP, WRN, XPA, ZAN, ZBTB20, ZEB1, ZFP36L1, ZFX, ZFY
